Pathway: Glutaric Aciduria Type I
Species: Mus musculus
Database: SMPDB, Enrichment Map gene sets
Identifier: SMP0000186
Note: members projected from human orthologs

Genes (13):
Hadh Echs1 Dlst Slc7a2 Aldh7a1 Dhtkd1 Aass Gcdh Dld Slc25a2 Pipox Aadat Acat1
